Organism: Saccharomyces cerevisiae S288C
Source: Saccharomyces Genome Database phenotype annotations

Genes whose perturbation gives this phenotype (1):
- SCH9 (serine/threonine protein kinase SCH9): conditional, classical genetics, doubling time increased from 103 to 150 minutes PMID:19684113

Phenotype: growth in exponential phase: decreased rate (1-NM-PP1)
Parent terms: is a growth in exponential phase: decreased rate
